Organism: Homo sapiens
Source: MSigDB 2026.2.Hs, Human Phenotype Ontology

Members (7):
ARPC4, COL1A2, KIF11, BLOC1S3, VARS1, CNGA3, TFE3

Gene set: HP_MYOPIC_ASTIGMATISM
Myopic astigmatism. A condition where one or both of the two principal meridians focus in the front of the retina when the eye is at rest. [https://www.aoa.org/]
Exact source: HP:0500041
